Skeletal dysplasia (part 3 of 3)
Homo sapiens, PanelApp Australia gene panels (green: diagnostic grade; amber: borderline; red: low evidence)

This panel contains genes associated with skeletal dysplasias. It has been compared against the Genomics England PanelApp 'Skeletal dysplasia' panel V8.6, with all discrepancies reviewed and resolved (January 2026). Depending on the specific clinical features present, consider applying the Osteogenesis Imperfecta, Osteoporosis and Osteopetrosis, and Hypophosphataemia or rickets panels.

Parent terms: is a Skeletal disorders

Genes on the panel, continued:
- HGSNAT: green, (biallelic; Mucopolysaccharidosis type IIIC (Sanfilippo C) 252930)
- USP9X: green, (x-linked; Intellectual developmental disorder 99 MIM#300919; syndromic, female-restricted Intellectual developmental disorder 99 MIM#300968) PMID:31443933 PMID:26833328
- FBLIM1: red, (Majeed syndrome (Chronic recurrent multifocal osteomyelitis with congenital dyserythropoietic anemia) 609628) PMID:29912021
- DOCK6: green, (biallelic; Adams-Oliver syndrome 2 614219; Adams-Oliver syndrome 2	614219)
- VPS16: green, (biallelic; Mucopolysaccharidosis or mucopolysaccharidosis-like disorder, MONDO:0100365) PMID:34013567 PMID:33938619
- ZSWIM6: green, (monoallelic; Acromelic frontonasal dysostosis 603671) PMID:25105228
- PTHLH: green, (monoallelic; Brachydactyly, type E2	613382; Brachydactyly, type E2 613382)
- IDH1: green, (monoallelic; Ollier disease/ Dyschondroplasia 166000; Metaphyseal chondromatosis with D-2-hydroxyglutaric aciduria 614875) PMID:22057234 PMID:22025298
- PAPSS2: green, (biallelic; Brachyolmia 4 with mild epiphyseal and metaphyseal changes MIM#612847) PMID:22791835 PMID:25594860
- CFAP410: green, (biallelic; Axial Spondylometaphyseal Dysplasia 602271; Spondylometaphyseal dysplasia, axial 602271) PMID:26974433
- LONP1: green, (biallelic; CODAS (Cerebral, Ocular, Dental, Auricular and Skeletal anomalies) syndrome 600373)
- LTBP3 (latent transforming growth factor beta binding protein 3): green, (monoallelic; Dental anomalies and short stature 610216; Geleophysic dysplasia 3 617809) PMID:27068007
- TP63: green, (monoallelic; TP63-related ectodermal dysplasia spectrum with limb and orofacial malformations, MONDO:1040001) PMID:20556892
- SHH: red, (monoallelic; Preaxial polydactyly type 1 (PPD1)) PMID:25782671
- RAB33B: green, (biallelic; Smith-McCort dysplasia 2 615222) PMID:23042644 PMID:28127940
- NANS: green, (biallelic; Spondyloepimetaphyseal dysplasia, Camera-Genevieve type  610442) PMID:27213289
- POLE: green, (biallelic; IMAGE-I syndrome, MONDO:0032684) PMID:30503519
- CC2D2A: green, (biallelic; Meckel syndrome 6 612284) PMID:24706459 PMID:18513680
- LEMD3: green, (monoallelic; Melorheostosis with osteopoikilosis 155950 IC; Osteopoikilosis 166700)
- COL10A1: green, (monoallelic; Metaphyseal chondrodysplasia, Schmid type 156500) PMID:15880705 PMID:31633898
- LRP5: green, (both monoallelic and biallelic (but biallelic mutations cause a more severe disease form); Exudative vitreoretinopathy 4 601813; Osteoporosis-pseudoglioma syndrome 259770)
- DMP1 (dentin matrix acidic phosphoprotein 1): green, (biallelic; Acromesomelic dysplasia, Hunter-Thompson type, 201250; Symphalangism, proximal, 1B, 615298)
- FBLN1: red, (both monoallelic and biallelic; Synpolydactyly, 3/3'4, associated with metacarpal and metatarsal synostoses 608180) PMID:24084572
- KIAA0586 (KIAA0586): green, (biallelic; Joubert syndrome 23 MIM#616490; Short-rib thoracic dysplasia 14 with polydactyly MIM#616546) PMID:26096313
- TTC8: green, (biallelic; Polydactyly; Bardet-Biedl syndrome 8, 615985)
- NEK9: red, (biallelic; NEK9-related lethal skeletal dysplasia MONDO:0014870) PMID:26908619
- ENPP1: green, (both monoallelic and biallelic; Cole disease 615522; Arterial calcification, generalized, of infancy, 1 208000)
- LAMA5: red, (biallelic; Bent bone dysplasia syndrome 2, MIM# 620076) PMID:33242826
- MAP3K7: green, (monoallelic; Frontometaphyseal dysplasia 2, 617137) PMID:27426733
- MTX2: green, (biallelic; Mandibuloacral dysplasia progeroid syndrome, MIM# 619127; Mandibuloacral dysplasia) PMID:32917887
- IL11RA: green, (biallelic; Craniosynostosis and dental anomalies 614188) PMID:21741611
- PRKG2: green, (biallelic; Acromesomelic dysplasia 4, MIM# 619636; Spondylometaphyseal dysplasia, Pagnamenta type, MIM# 619638) PMID:33106379 PMID:34782440
- RAB34: green, (biallelic; Orofaciodigital syndrome 20, MIM#620718) PMID:37619988 PMID:37384395
- DYNC2H1: green, (biallelic; Short rib polydactyly syndrome (SRPS) type 3 with or without polydactyly, 613091; Asphyxiating thoracic dystrophy 3, 613091Short rib-polydactyly syndrome, type ) PMID:21211617
- KCNJ2: green, (monoallelic; Andersen syndrome	MIM#170390) PMID:20301441
- FGFR3: green, (both monoallelic and biallelic; achondroplasia MONDO:0007037; Thanatophoric dysplasia type 1 MONDO:0008546) PMID:32641982
- SMOC1: green, (biallelic; Ophthalmo-acromelic syndrome; Polydactyly) PMID:21194680 PMID:21194678
- LRRFIP1: red, (monoallelic; Spondylodysplastic-erosive early-onset scoliosis)
- MATN3: green, (monoallelic; MED; Multiple Epiphyseal Dysplasia, Dominant) PMID:16199550 PMID:16287128
- P4HB: green, (monoallelic; Cole-Carpenter syndrome 1	112240; Cole-Carpenter syndrome 1 112240) PMID:25683117 PMID:29384951
- GREM1: red, (unknown) PMID:22561515 PMID:19229034
- INTU (inturned planar cell polarity protein): green, (biallelic; INTU-related skeletal ciliopathy, MONDO:1060154) PMID:27158779 PMID:29451301
- RIPPLY2: green, (biallelic; Spondylocostal dysostosis 6, MIM# 616566) PMID:25343988 PMID:26238661
- GDF6 (growth differentiation factor 6): green, (monoallelic; Klippel-Feil syndrome 1, autosomal dominant 118100; Multiple synostoses syndrome type 4 - 617898.) PMID:18425797
- DLX5: green, (both monoallelic and biallelic; Split-hand/foot malformation 1 with sensorineural hearing loss 220600) PMID:27085093 PMID:41760400
- EP300: red, (Rubinstein Taybi syndrome; Rubinstein-Taybi syndrome 180849)
- ASAH1: green, (biallelic; Farber lipogranulomatosis, MIM# 228000) PMID:11241842
- XYLT2: green, (biallelic; Spondyloocular syndrome 605822) PMID:26987875
- COL11A1: green, (both monoallelic and biallelic; Stickler syndrome, type II 604841; Fibrochondrogenesis 1 228520)
- AKT1: red, (unknown; Cowden syndrome 6 615109; Proteus syndrome, somatic 176920)
- TBX6: green, (biallelic; Spondylocostal dysostosis 5	122600) PMID:33058178 PMID:31015262
- TBX4 (T-box transcription factor 4): green, (monoallelic; Ischiocoxopodopatellar syndrome 147891; Ischiocoxopodopatellar syndrome	147891)
- FZD2: green, (monoallelic; Autosomal dominant omodysplasia type 2 164745; Autosomal dominant omodysplasia 164745) PMID:25759469 PMID:29383834
- CANT1: green, (biallelic; multiple epiphyseal dysplasia type 7, 617719.; Desbuquois dysplasia 1 251450)
- NAGLU: green, (biallelic; Mucopolysaccharidosis type IIIB (Sanfilippo B) 252920)
- MEGF8: green, (biallelic; Carpenter syndrome 2 614976)
- WBP11 (WW domain binding protein 11): green, (monoallelic; Vertebral, cardiac, tracheoesophageal, renal, and limb defects, MIM# 619227; malformation syndrome affecting the cardiac, skeletal, gastrointestinal and renal s) PMID:33276377
- IFIH1: green, (monoallelic; Singleton-Merten syndrome 1, 182250) PMID:28319323 PMID:25620204
- NOTCH2 (notch receptor 2): green, (monoallelic; Alagille syndrome 2 610205; Hajdu-Cheney (Serpentine fibula polycystic kidney) syndrome 102500)
- AGPS: green, (biallelic; Foundation Trust)	Rhizomelic chondrodysplasia punctata, type 3 600121; Rhizomelic chondrodysplasia punctata, type 3 600121)
- AKT3 (AKT serine/threonine kinase 3): green, (monoallelic; Megalencephaly-polymicrogyria-polydactyly-hydrocephalus syndrome 2 MIM#615937)
- SGMS2: green, (monoallelic; Calvarial doughnut lesions with bone fragility with or without spondylometaphyseal dysplasia MIM#126550) PMID:30779713 PMID:32028018
- SHOX: green, (both monoallelic and biallelic (but biallelic mutations cause a more severe disease form); Leri-Weill dyschondrosteosis 127300; Short stature, idiopathic familial 300582)
- EXT2: green, (monoallelic; Exostoses, multiple, type 2 133701)
- NFIX (nuclear factor I X): green, (monoallelic; Marshall-Smith syndrome 602535; Sotos syndrome 2 614753)
- DYM: green, (biallelic; Smith-McCort dysplasia 607326; Dyggve-Melchior-Clausen disease 223800)
- HDAC8: green, (x-linked; Cornelia de Lange syndrome 5 300882; Wilson-Turner syndrome 309585)
- PLS3: green, (x-linked; Bone mineral density QTL18, osteoporosis 300910)
- LPIN2: green, (biallelic; Majeed syndrome (Chronic recurrent multifocal osteomyelitis with congenital dyserythropoietic anemia) 609628) PMID:29912021
- TENT5A: green, (biallelic; Osteogenesis imperfecta, type XVIII 617952) PMID:29358272
- TBX15: green, (biallelic; Cousin syndrome 260660) PMID:24039145
- PHGDH: green, (biallelic; Phosphoglycerate dehydrogenase deficiency 601815; Neu-Laxova syndrome 1 256520)
- PKDCC: green, (biallelic; Rhizomelic limb shortening with dysmorphic features, MIM# 618821) PMID:30478137 PMID:19097194
- FMN1: red, (unknown; Animal models with skeletal dysplastic phenotypes)
- FGF9: green, (monoallelic; Multiple synostoses syndrome type 3 612961) PMID:33140402 PMID:28730625
- CILK1: green, (biallelic; Endocrine-cerebroosteodysplasia 612651) PMID:19185282 PMID:27069622
- SLC29A3 (solute carrier family 29 member 3): green, (biallelic; Histiocytosis-lymphadenopathy plus syndrome 602782)
- DPM3: red, (unknown; Congenital disorder of glycosylation, type Io 612937)
- ALX4: green, (both monoallelic and biallelic; Frontonasal dysplasia 2 613451)
- SEMA3A: red, (biallelic; {Hypogonadotropic hypogonadism 16 with or without anosmia - MIM#614897; congenital heart disease) PMID:28075028 PMID:33369061
- FGF8: amber, (unknown; Numerous variants reported in Hypogonadotropic hypogonadism 6 with or without anosmia 612702, but this phenotype is not relevant to this panel.) PMID:24569166 PMID:34433009
- KIAA0753: green, (biallelic; ?Orofaciodigital syndrome XV 617127; Joubert syndrome 38, MIM# 619476) PMID:28220259 PMID:26643951
- OFD1: green, (x-linked; Orofaciodigital syndrome I 311200 XLD; Simpson-Golabi-Behmel syndrome, type 2 300209 XLR)
- LRRK1: green, (biallelic; Osteosclerotic metaphyseal dysplasia (OSMD) (OMIM: 615198)) PMID:27829680 PMID:27055475
- BMP1: green, (biallelic; Osteogenesis imperfecta, type XIII, 614856)
- THPO: red, (monoallelic; Thrombocythemia 1 187950 (rare presentation with congenital limb defects)) PMID:22453305 PMID:19553636
- CDKN1C: green, (monoallelic; IMAGE syndrome 614732)
- SOX8: red, (biallelic; Neurodevelopmental disorder (MONDO:0700092), SOX8-related)
- OGFRL1: red, (biallelic; Cherubism (MONDO:0007315), OGFRL1-related) PMID:38699440
- LTBP2: red, (Weill-Marchesani) PMID:22539340
- FUCA1: green, (biallelic; Fucosidosis 230000)
- SMS: green, (x-linked; Intellectual developmental disorder, X-linked syndromic, Snyder-Robinson type, MIM# 309583; Syndromic X-linked intellectual disability Snyder type, MONDO:001066) PMID:30237987 PMID:34177437
- CDC45: green, (biallelic; Craniosynostosis (Wilkie) (from Ana Beleza); Meier-Gorlin syndrome with craniosynostosis (from PMID 27374770)) PMID:27374770
- GNAI3: green, (monoallelic; Auriculocondylar syndrome 1, OMIM #602483) PMID:22560091 PMID:16114046
- PDGFRB: green, (monoallelic; Premature aging syndrome, Penttinen type, 601812)
- SCNM1: green, (biallelic; Orofaciodigital syndrome 19, MONDO:0859310) PMID:41291844 PMID:36084634
- CEP295: green, (biallelic; Seckel syndrome 11, OMIM # 620767) PMID:38154379
- NF1: green, (monoallelic; Neurofibromatosis-Noonan syndrome	601321; Neurofibromatosis, type 1	162200)
- SMAD3: red, (monoallelic; Loeys-Dietz syndrome 3 613795)
- ACVR2B: red, (unknown; Heterotaxy, visceral, 4, autosomal	613751)
- BBS7: green, (biallelic; Bardet-Biedl syndrome 7, 615984; Polydactyly)
- NIN: red, (biallelic; Seckel syndrome 7 614851) PMID:23665482 PMID:22933543
- HNRNPK: amber, (monoallelic; OMIM:616580; Orphanet:453499) PMID:26173930 PMID:26954065
- SLC35D1: green, (biallelic; Schneckenbecken dysplasia 269250; Schneckenbecken dysplasia	269250)
- SNRPB: green, (both monoallelic and biallelic; Cerebrocostomandibular syndrome 117650)
- BMP2: green, (monoallelic; {HFE hemochromatosis, modifier of} 235200; short stature, facial dysmorphism and skeletal anomalies with or without cardiac aomalies 617877.) PMID:19327734 PMID:29198724
- KDELR2: green, (biallelic; Osteogenesis imperfecta 21, MIM# 619131) PMID:33053334
- AXIN1: green, (biallelic; Craniometadiaphyseal osteosclerosis with hip dysplasia, MIM# 620558)
- ATP6V0A2: green, (biallelic; Cutis laxa, autosomal recessive, type IIA 219200; Cutis laxa, autosomal recessive, type IIA	219200)
- ANTXR2 (ANTXR cell adhesion molecule 2): green, (biallelic; Hyaline fibromatosis syndrome 228600)
- PTDSS1: green, (monoallelic; Lenz-Majewski hyperostotic dwarfism 151050)
- ALG3 (ALG3 alpha-1,3- mannosyltransferase): green, (biallelic; Congenital disorder of glycosylation, type Id 601110)
- SDCCAG8: red, (biallelic; Bardet-Biedl syndrome 16, 615993)
- TCTN3: green, (biallelic; Orofaciodigital syndrome IV 258860; Joubert syndrome 18 614815) PMID:22883145
- PFN1 (profilin 1): amber, (monoallelic; Paget disease of bone 7, early-onset, MIM# 621600) PMID:33599011 PMID:32392277
- DPM1: green, (biallelic; Congenital disorder of glycosylation, type Ie 608799) PMID:23856421 PMID:15669674
- GPC4: green, (x-linked; Keipert syndrome OMIM# 301026) PMID:30982611
- BBS4: green, (biallelic; Bardet-Biedl syndrome 4, 615982; Polydactyly)
- PLOD2: green, (biallelic; Bruck syndrome 2 609220)
- ATP7A: green, (x-linked; Spinal muscular atrophy, distal, 300489; Menkes disease 309400)
- MANBA: amber, (biallelic; Beta-mannosidosis, 248510) PMID:18980795 PMID:16401745
- SGSH: green, (biallelic; Mucopolysaccharidisis type IIIA (Sanfilippo A) 252900)
- GNS: green, (biallelic; Mucopolysaccharidosis type IIID 252940)
- COL12A1: red, (Joint hypermobility syndrome with myopathy (Zou (2014) Hum Mol Genet 23, 2339); Bethlem-like myopathy (Hicks (2014) Hum Mol Genet 23,2353))
- COG1: green, (biallelic; Congenital disorder of glycosylation, type IIg 611209) PMID:19008299 PMID:16537452
- WRN: red, (biallelic; Werner syndrome -277700)
- RSPRY1: green, (biallelic; Spondyloepimetaphyseal dysplasia, Faden-Alkuraya type, MIM# 616723) PMID:26365341
- CPAP: amber, (biallelic; Seckel syndrome 4, MIM#	613676) PMID:34068194
- COLEC11: green, (biallelic; 3MC syndrome 2 265050) PMID:28301481 PMID:8933348
- CLCN5 (Cl-/H+ antiporter 5): green, (x-linked; Nephrolithiasis, type I 310468; Dent disease 300009)
- CYP27B1: green, (biallelic; Vitamin D-dependent rickets, type I 264700)
- MIR17HG: amber, (monoallelic; FS2; Microcephaly-oculo-digito-esophageal-duodenal syndrome) PMID:26360630 PMID:21892160
- MAB21L2: green, (monoallelic; Microphthalmia/coloboma and skeletal dysplasia syndrome, MIM# 615877) PMID:24906020 PMID:25719200
- GNPNAT1: green, (biallelic; Rhizomelic dysplasia, Ain-Naz type, MIM#619598) PMID:32591345 PMID:39945447
- ADAMTS17: green, (biallelic; Weill-Marchesani syndrome type 4 MIM# 613195) PMID:19836009 PMID:31019231
- PEX5: green, (biallelic; Rhizomelic chondrodysplasia punctata, type 5 616716; Peroxisome biogenesis disorder 2A (Zellweger) 214110) PMID:18712838
- RBPJ (recombination signal binding protein for immunoglobulin kappa J region): green, (monoallelic; Adams-Oliver syndrome 3, 614814) PMID:28160419 PMID:22883147
- COL1A2: green, (both monoallelic and biallelic; Osteogenesis imperfecta, type III 259420; Osteogenesis imperfecta, type IV 166220)
- ABCC9: green, (monoallelic; Hypertrichotic osteochondrodysplasia  23985 (Cantu syndrome); Hypertrichotic osteochondrodysplasia	239850) PMID:31575858 PMID:22610116
- PTPN11: green, (monoallelic; LEOPARD syndrome 1 151100; Noonan syndrome 1 163950)
- EIF4A3: green, (biallelic; Robin sequence with cleft mandible and limb anomalies, MIM# 268305; Richieri-Costa-Pereira syndrome) PMID:24360810
- DYNLT2B: green, (biallelic; Short-rib thoracic dysplasia 17 with or without polydactyly, 617405) PMID:25830415 PMID:26044572
- ARID1B: green, (monoallelic; Coffin-Siris syndrome type 1 - 135900; Coffin-Siris) PMID:22426308 PMID:23929686
- PRMT7: green, (biallelic; Short stature, brachydactyly, intellectual developmental disability, and seizures  617157)
- DLX6: red, (unknown; Split-hand/foot malformation 1 with sensorineural hearing loss 220600; Split-hand/foot malformation 1 183600) PMID:28611547
- CCDC28B: red, (biallelic; {Bardet-Biedl syndrome 1, modifier of}, 209900) PMID:23015189
- CYP3A4 (cytochrome P450 family 3 subfamily A member 4): amber, (monoallelic; vitamin D-dependent rickets, type 3, MONDO:0033640) PMID:38179381 PMID:36656330
- RMRP: green, (biallelic; Anauxetic dysplasia 607095; Cartilage-hair hypoplasia 250250) PMID:16244706 PMID:21396580
- CWC27: green, (biallelic; Retinitis pigmentosa with or without skeletal anomalies, MIM# 250410) PMID:28285769 PMID:31481716
- APC: red, (biallelic; Syndromic disease, MONDO:0002254, APC-related) PMID:30237576 PMID:28383543
- ORC6: green, (biallelic; Meier-Gorlin syndrome 3 613803; Meier-Gorlin syndrome 3	613803)
- ALG9: green, (biallelic; Gillessen-Kaesbach-Nishimura syndrome	263210; Congenital disorder of glycosylation, type Il 608776) PMID:25966638
- CEP152: red, (biallelic; Seckel syndrome 5, MIM# 613823; MONDO:0013443) PMID:21131973
- GNPTAB (N-acetylglucosamine-1-phosphate transferase subunits alpha and beta): green, (biallelic; GNPTAB-mucolipidosis MONDO:0100122; Mucolipidosis II alpha/beta, MIM# 252500)
- VPS35L: amber, (biallelic; Ritscher-Schinzel syndrome-3 (RTSC3), MIM#619135) PMID:25434475 PMID:31712251
- MBTPS1: green, (biallelic; Skeletal dysplasia) PMID:32857899 PMID:32420688
- SMC3: green, (monoallelic; Cornelia de Lange syndrome 3 610759)
- TGFBR2: red, (monoallelic; Loeys-Dietz syndrome 2 610168)
- BBS1: green, (biallelic; Polydactyly; Bardet-Biedl syndrome 1 209900) PMID:11567139 PMID:12118255
- DSPP: red, (monoallelic; Dentin dysplasia, type II, 125420 -3; Dentinogenesis imperfecta, Shields type III, 125500) PMID:27973701 PMID:29512331
- GHRHR: green, (biallelic; isolated growth hormone deficiency type IB MONDO:0013006)
- ACVR1: green, (monoallelic; Fibrodysplasia ossificans progressiva 135100) PMID:16642017 PMID:29089047
- TMCO1: green, (biallelic; Craniofacial dysmorphism, skeletal anomalies, and mental retardation syndrome	213980; Craniofacial dysmorphism, skeletal anomalies, and mental retardation syndr) PMID:24424126
- BNIP1: amber, (biallelic; Spondylopeiphyseal dysplasia, Holling type, MIM# 621345) PMID:35266227 PMID:31344970
- B4GALT7: green, (biallelic; Ehlers-Danlos syndrome with short stature and limb anomalies 130070)
- NFATC2: red, (biallelic; Skeletal system disorder MONDO:0005172) PMID:35789258
- FUZ (fuzzy planar cell polarity protein): green, (biallelic; Ciliopathy_MONDO_0005308, FUZ-related; skeletal ciliopathy)
- DCC: green, (biallelic; Gaze palsy, familial horizontal, with progressive scoliosis, 2, MIM#	617542) PMID:28250456 PMID:33141514
- CCDC8: green, (biallelic; 3-M syndrome 3, 614205) PMID:21737058
- CSF1R: green, (biallelic; Brain abnormalities, neurodegeneration, and dysosteosclerosis, MIM# 618476; BANDDOS) PMID:30982609 PMID:33749994
- CKAP2L: red, (Syndactyly with microcephaly and MR (Filippi syndrome) 272440)
- TNFSF11: green, (biallelic; Osteopetrosis, autosomal recessive 2 259710)
- LRP4: green, (both monoallelic and biallelic; Sclerosteosis 2 614305; Cenani-Lenz syndactyly syndrome 212780)
- GDF5: green, (both monoallelic and biallelic; Chondrodysplasia, Grebe type 200700; Multiple synostoses syndrome 2 610017)
- SALL1: green, (monoallelic; Townes Brocks syndrome (Renal-Ear-Anal-Radial syndrome) 107480)
- POC1A (POC1 centriolar protein A): green, (biallelic; Short stature-onychodysplasia-facial dysmorphism-hypotrichosis syndrome, MONDO:0013894) PMID:22840364 PMID:22840363
- MNX1: green, (monoallelic; Currarino syndrome 176450)
- MEG3: green, (monoallelic; Kagami-Ogata syndrome, MIM# 608149) PMID:33010492 PMID:33746039
- FGFR1: green, (monoallelic; Hypogonadotropic hypogonadism 2 with or without anosmia 147950; Hartsfield syndrome 615465)
- SETD2 (SET domain containing 2, histone lysine methyltransferase): green, (monoallelic; Luscan-Lumish syndrome 616831)
- CDC6: green, (biallelic; Meier-Gorlin syndrome 5 MIM#613805) PMID:21358632 PMID:42496035
- B3GALT6: green, (biallelic; Ehlers-Danlos syndrome, progeroid type, 2 615349; Spondyloepimetaphyseal dysplasia with joint laxity, type 1, with or without fractures 271640)
- MMP13: green, (both monoallelic and biallelic; Metaphyseal anadysplasia 1 602111; Spondyloepimetaphyseal dysplasia, Missouri type 602111) PMID:24648384
- SCUBE3: green, (biallelic; Short stature, facial dysmorphism, and skeletal anomalies with or without cardiac anomalies, MIM# 619184; Short stature) PMID:33308444
- SEM1: red, (monoallelic; SHFM1)
- FGD1: green, (x-linked; Aarskog-Scott syndrome, MIM # 305400; Mental retardation, X-linked syndromic 16, MIM# 305400) PMID:7954831 PMID:20082460
- VGLL2: green, (biallelic; Syngnathia, MONDO:0015409, VGLL2-related) PMID:37666660
- SNX10: green, (biallelic; Osteopetrosis, autosomal recessive 8 615085) PMID:23280965
- B3GLCT: green, (biallelic; Peters-plus syndrome 261540; O-fucose-specific beta-1,3-N-glucosyltransferase deficiency (Disorders of protein O-glycosylation, O-mannosylglycan synthesis defic) PMID:23889335 PMID:16909395
- CRIPT (CXXC repeat containing interactor of PDZ3 domain): green, (biallelic; Short stature with microcephaly and distinctive facies (MIM#615789); Rothmund-Thomson syndrome MONDO:0010002) PMID:24389050 PMID:27250922
- NOTCH1: green, (monoallelic; Combination of aplasia cutis congenita of the scalp vertex and terminal transverse limb defects (e.g., amputations, syndactyly, brachydactyly, or oligodactyly);) PMID:27077170 PMID:25963545
- FAM111A: green, (both monoallelic and biallelic; Gracile bone dysplasia 602361; Kenny-Caffey syndrome, type 2 127000) PMID:23684011 PMID:32996714
- EVC: green, (biallelic; Ellis-van Creveld syndrome, 225500; ECV1)
- ORC4: green, (biallelic; Meier-Gorlin syndrome 2	613800; Meier-Gorlin syndrome 2 613800)
- GJA1: green, (both monoallelic and biallelic; Oculodentodigital dysplasia 164200; Erythrokeratodermia variabilis et progressiva 133200)
- SF3B2: green, (monoallelic; Craniofacial microsomia, MIM#164210) PMID:34344887
- KIF22 (kinesin family member 22): green, (both monoallelic and biallelic; Spondyloepimetaphyseal dysplasia with joint laxity, type 2, MIM# 603546) PMID:25256152 PMID:38477767
- WNT1: green, (both monoallelic and biallelic (but biallelic mutations cause a more severe disease form); OI/osteoporosis; osteogenesis imperfecta)
- COL9A3: green, (monoallelic; MED; Mutiple Epiphyseal Dysplasia)
- NSD1: green, (monoallelic; Sotos syndrome 1 117550)
- SLCO5A1: red, (monoallelic; Mesomelia-synostoses syndrome 600383; Mesomelia-synostoses syndrome	600383) PMID:20602915
- CRTAP: green, (biallelic; Osteogenesis imperfecta, type VII 610682)
- INPPL1: green, (biallelic; Opsismodysplasia 258480)
- PIR (pirin): red, (unknown; Osteoporosis) PMID:16183656 PMID:19766747
- NOG: green, (monoallelic; NOG-related symphalangism spectrum disorder MONDO:0100521) PMID:11846737 PMID:18440889
- ATR: green, (biallelic; Seckel syndrome 1, MIM# 210600) PMID:12640452 PMID:19620979
- EED: green, (monoallelic; Cohen-Gibson syndrome 617561; Cohen-Gibson syndrome	617561) PMID:27868325 PMID:25787343

Genes on the panel: red (74):
ADGRV1 AHI1 ARL13B ATXN10 CCDC39 CCDC40 CDH23 CEP164 CEP41 CFTR CLRN1 COL5A1 CPLANE1 CRB1 CRELD1 CRX DNAAF1 DNAAF2 DNAAF3 DNAH11 DNAH5 DNAI1 DNAI2 DNAL1 ESR1
FOXH1 GDF1 GLIS2 GUCY2D HOXD11 INVS IQCB1 LCA5 LEFTY2 LRAT LRP6 MYO7A NEK8 NKX2-5 NME8 NODAL NPHP1 NPHP4 PCDH15 PKD2 PKHD1 PLOD1 RD3 RDH12 RPE65
RPGR RPGRIP1 RSPH4A RSPH9 SCNN1A SCNN1B SCNN1G TCTN1 TMEM138 TMEM237 TNXB TOPORS TSC1 TSC2 TULP1 UMOD USH1C USH1G USH2A VHL WHRN XPNPEP3 ZIC3 ZNF423
